Organism: Mus musculus
Source: miEAA, miRPathDB GO Biological process mature

microRNAs (6):
mmu-miR-33-5p, mmu-miR-466o-5p, mmu-miR-1306-5p, mmu-miR-142a-5p, mmu-miR-466b-5p, mmu-miR-466c-5p

microRNA set: positive regulation of stress-activated protein kinase signaling cascade
